action tremor
Homo sapiens, Harmonizome dataset HPO Gene-Disease Associations

A tremor present when the limbs are active, either when outstretched in a certain position or throughout a voluntary movement. (Human Phenotype Ontology, HP_0002345)

Link: http://compbio.charite.de/hpoweb/showterm?id=HP:0002345
Set type: phenotype
Association: gene-phenotype associations by mapping disease genes to disease phenotypes
Measurement: association by data aggregation

Genes (39):
VAPB, PTEN, SCARB2, KIF1C, PARK7, POLR3A, FUS, PRKRA, SPTBN2, ITPR1, ITM2B, JPH3, UCHL1, KCNJ10, FMR1, PNPLA6, KCND3, GSS, FGF14, HYCC1, ATCAY, PPP2R2B, GJC2, MPZ, ABHD12,
VLDLR, TBP, ATP2B3, PMP22, ELOVL4, SCP2, TPP1, ATXN2, GCH1, PLA2G6, PLP1, POLR3B, ABCB7, TGM6
